Disease: spinocerebellar ataxia, autosomal recessive 26
Species: Homo sapiens
Database: GenCC gene-disease validity submissions
Identifier: MONDO:0033116

Genes (1):
- XRCC1 (X-ray repair cross complementing 1): limited (unknown, Labcorp Genetics (formerly Invitae)) PMID:28002403; strong (autosomal recessive, PanelApp Australia) PMID:28002403 PMID:29472272
